# Crackles

Organism: Homo sapiens
Source: Human Phenotype Ontology gene annotations

Crackles are discontinuous, explosive, and nonmusical adventitious lung sounds normally heard in inspiration and sometimes during expiration. Crackles are usually classified as fine and coarse crackles based on their duration, loudness, pitch, timing in the respiratory cycle, and relationship to coughing and changing body position.

Genes with this phenotype in their diseases (26):
- SFTPC (surfactant protein C): Idiopathic pulmonary fibrosis (ORPHA:2032, frequent)
- FAM13A (family with sequence similarity 13 member A): Idiopathic pulmonary fibrosis (ORPHA:2032, frequent)
- PARN (poly(A)-specific ribonuclease): Idiopathic pulmonary fibrosis (ORPHA:2032, frequent)
- STN1 (STN1 subunit of CST complex): Idiopathic pulmonary fibrosis (ORPHA:2032, frequent)
- CFTR (CF transmembrane conductance regulator): Idiopathic bronchiectasis (ORPHA:60033, frequent)
- DSP (desmoplakin): Idiopathic pulmonary fibrosis (ORPHA:2032, frequent)
- PTCRA (pre T cell antigen receptor alpha): immunodeficiency 126, susceptibility to (OMIM:620931, 1/1)
- SCNN1B (sodium channel epithelial 1 subunit beta): Idiopathic bronchiectasis (ORPHA:60033, frequent)
- CSF2RA (colony stimulating factor 2 receptor subunit alpha): Hereditary pulmonary alveolar proteinosis (ORPHA:264675, occasional)
- NKX2-1 (NK2 homeobox 1): brain-lung-thyroid syndrome (OMIM:610978)
- SFTPA2 (surfactant protein A2): Idiopathic pulmonary fibrosis (ORPHA:2032, frequent)
- CSF2RB (colony stimulating factor 2 receptor subunit beta): Hereditary pulmonary alveolar proteinosis (ORPHA:264675, occasional)
- AGR2 (anterior gradient 2, protein disulphide isomerase family member): respiratory infections, recurrent, and failure to thrive with or without diarrhea (OMIM:620233, 3/13)
- TERT (telomerase reverse transcriptase): pulmonary fibrosis and/or bone marrow failure, Telomere-related, 1 (OMIM:614742, 59/71); Idiopathic pulmonary fibrosis (ORPHA:2032, frequent)
- ABCA3 (ATP binding cassette subfamily A member 3): Idiopathic pulmonary fibrosis (ORPHA:2032, frequent)
- TERC (telomerase RNA component): Idiopathic pulmonary fibrosis (ORPHA:2032, frequent)
- DPP9 (dipeptidyl peptidase 9): Idiopathic pulmonary fibrosis (ORPHA:2032, frequent)
- SCNN1A (sodium channel epithelial 1 subunit alpha): Idiopathic bronchiectasis (ORPHA:60033, frequent)
- RTEL1 (regulator of telomere elongation helicase 1): Idiopathic pulmonary fibrosis (ORPHA:2032, frequent)
- MUC5B (mucin 5B, oligomeric mucus/gel-forming): Idiopathic pulmonary fibrosis (ORPHA:2032, frequent)
- HLA-DRB1 (major histocompatibility complex, class II, DR beta 1): Autoimmune pulmonary alveolar proteinosis (ORPHA:747, occasional)
- RYR1 (ryanodine receptor 1): Exercise-induced malignant hyperthermia (ORPHA:466650, occasional)
- NHEJ1 (non-homologous end joining factor 1): Cernunnos-XLF deficiency (OMIM:611291, 2/2)
- SCNN1G (sodium channel epithelial 1 subunit gamma): Idiopathic bronchiectasis (ORPHA:60033, frequent)
- SFTPA1 (surfactant protein A1): interstitial lung disease 1 (OMIM:619611, 3/4); Idiopathic pulmonary fibrosis (ORPHA:2032, frequent)
- ATP11A (ATPase phospholipid transporting 11A): Idiopathic pulmonary fibrosis (ORPHA:2032, frequent)

Further genes annotated to more specific terms (1):
- POT1 (protection of telomeres 1)

Identifier: HP:0030830
Synonyms: Crepitations; Rales
Parent terms: is a Abnormal breath sound
Child terms with annotated genes: Inspiratory crackles (1)
